transcription factor TFTC complex (GO:0033276)
Homo sapiens, miEAA, GO Annotations indirect mature

microRNAs (275):
hsa-let-7a-5p, hsa-let-7b-5p, hsa-let-7c-5p, hsa-let-7d-5p, hsa-let-7e-5p, hsa-let-7f-5p, hsa-let-7g-5p, hsa-let-7i-5p, hsa-miR-1-3p, hsa-miR-106b-5p, hsa-miR-1182, hsa-miR-1206, hsa-miR-1207-5p, hsa-miR-1227-3p, hsa-miR-1229-3p, hsa-miR-1236-5p, hsa-miR-124-3p, hsa-miR-1252-5p, hsa-miR-125a-5p, hsa-miR-125b-2-3p, hsa-miR-127-5p, hsa-miR-1301-3p, hsa-miR-130b-5p, hsa-miR-1321, hsa-miR-1343-3p,
hsa-miR-139-3p, hsa-miR-140-3p, hsa-miR-149-3p, hsa-miR-155-5p, hsa-miR-15b-5p, hsa-miR-16-5p, hsa-miR-17-5p, hsa-miR-181a-5p, hsa-miR-181b-5p, hsa-miR-181c-5p, hsa-miR-181d-5p, hsa-miR-1827, hsa-miR-183-5p, hsa-miR-185-5p, hsa-miR-186-5p, hsa-miR-1909-3p, hsa-miR-1915-3p, hsa-miR-192-5p, hsa-miR-193b-3p, hsa-miR-199b-5p, hsa-miR-19a-3p, hsa-miR-19b-3p, hsa-miR-200c-3p, hsa-miR-202-3p, hsa-miR-204-5p,
hsa-miR-21-5p, hsa-miR-211-3p, hsa-miR-211-5p, hsa-miR-215-5p, hsa-miR-218-5p, hsa-miR-222-3p, hsa-miR-2355-5p, hsa-miR-23a-3p, hsa-miR-26b-5p, hsa-miR-29c-5p, hsa-miR-30a-5p, hsa-miR-31-5p, hsa-miR-3124-3p, hsa-miR-3136-3p, hsa-miR-3148, hsa-miR-3150b-3p, hsa-miR-3154, hsa-miR-3157-5p, hsa-miR-3176, hsa-miR-3179, hsa-miR-3190-5p, hsa-miR-3202, hsa-miR-320a-3p, hsa-miR-328-5p, hsa-miR-330-3p,
hsa-miR-331-3p, hsa-miR-335-5p, hsa-miR-342-3p, hsa-miR-346, hsa-miR-34b-3p, hsa-miR-3609, hsa-miR-361-3p, hsa-miR-361-5p, hsa-miR-3612, hsa-miR-3614-3p, hsa-miR-365a-3p, hsa-miR-3667-3p, hsa-miR-3671, hsa-miR-3680-5p, hsa-miR-374b-5p, hsa-miR-375-3p, hsa-miR-376a-5p, hsa-miR-3922-3p, hsa-miR-3926, hsa-miR-3978, hsa-miR-412-3p, hsa-miR-421, hsa-miR-423-3p, hsa-miR-4252, hsa-miR-4262,
hsa-miR-4270, hsa-miR-4271, hsa-miR-4274, hsa-miR-4287, hsa-miR-4292, hsa-miR-4297, hsa-miR-4325, hsa-miR-4422, hsa-miR-4433b-3p, hsa-miR-4434, hsa-miR-4441, hsa-miR-4458, hsa-miR-4476, hsa-miR-4500, hsa-miR-4516, hsa-miR-452-3p, hsa-miR-4524a-3p, hsa-miR-4524b-3p, hsa-miR-4531, hsa-miR-4537, hsa-miR-455-3p, hsa-miR-4635, hsa-miR-4652-5p, hsa-miR-4668-5p, hsa-miR-4685-3p,
hsa-miR-4690-3p, hsa-miR-4691-5p, hsa-miR-4694-3p, hsa-miR-4704-3p, hsa-miR-4716-3p, hsa-miR-4723-5p, hsa-miR-4725-3p, hsa-miR-4728-5p, hsa-miR-4739, hsa-miR-4743-5p, hsa-miR-4747-5p, hsa-miR-4753-3p, hsa-miR-4756-5p, hsa-miR-4760-5p, hsa-miR-4763-3p, hsa-miR-4768-5p, hsa-miR-4777-5p, hsa-miR-4784, hsa-miR-4803, hsa-miR-483-3p, hsa-miR-484, hsa-miR-485-5p, hsa-miR-486-3p, hsa-miR-491-5p, hsa-miR-497-3p,
hsa-miR-502-5p, hsa-miR-505-3p, hsa-miR-507, hsa-miR-5088-3p, hsa-miR-5093, hsa-miR-514a-3p, hsa-miR-514b-3p, hsa-miR-515-5p, hsa-miR-518d-5p, hsa-miR-518e-5p, hsa-miR-518f-5p, hsa-miR-5196-5p, hsa-miR-519a-5p, hsa-miR-519b-5p, hsa-miR-519c-5p, hsa-miR-519d-5p, hsa-miR-519e-5p, hsa-miR-520c-5p, hsa-miR-520d-5p, hsa-miR-522-5p, hsa-miR-523-5p, hsa-miR-524-5p, hsa-miR-526a-5p, hsa-miR-545-5p, hsa-miR-548aa,
hsa-miR-548ac, hsa-miR-548ah-5p, hsa-miR-548ap-3p, hsa-miR-548av-5p, hsa-miR-548bb-3p, hsa-miR-548d-3p, hsa-miR-548h-3p, hsa-miR-548k, hsa-miR-548s, hsa-miR-548t-3p, hsa-miR-548z, hsa-miR-557, hsa-miR-5581-5p, hsa-miR-5584-5p, hsa-miR-5685, hsa-miR-5695, hsa-miR-5698, hsa-miR-570-3p, hsa-miR-5703, hsa-miR-587, hsa-miR-605-3p, hsa-miR-607, hsa-miR-6124, hsa-miR-615-3p, hsa-miR-637,
hsa-miR-642a-3p, hsa-miR-642b-3p, hsa-miR-6499-3p, hsa-miR-650, hsa-miR-6503-3p, hsa-miR-6507-3p, hsa-miR-6508-5p, hsa-miR-651-3p, hsa-miR-6516-5p, hsa-miR-6716-5p, hsa-miR-6721-5p, hsa-miR-6722-3p, hsa-miR-6739-3p, hsa-miR-6742-3p, hsa-miR-6749-3p, hsa-miR-6754-3p, hsa-miR-6754-5p, hsa-miR-6756-3p, hsa-miR-6760-5p, hsa-miR-6764-5p, hsa-miR-6779-3p, hsa-miR-6780b-5p, hsa-miR-6782-5p, hsa-miR-6783-3p, hsa-miR-6783-5p,
hsa-miR-6785-5p, hsa-miR-6791-5p, hsa-miR-6792-3p, hsa-miR-6794-5p, hsa-miR-6795-5p, hsa-miR-6798-5p, hsa-miR-6808-5p, hsa-miR-6825-5p, hsa-miR-6828-5p, hsa-miR-6832-3p, hsa-miR-6833-3p, hsa-miR-6835-3p, hsa-miR-6838-3p, hsa-miR-6844, hsa-miR-6845-3p, hsa-miR-6852-5p, hsa-miR-6853-3p, hsa-miR-6870-5p, hsa-miR-6873-3p, hsa-miR-6876-5p, hsa-miR-6878-5p, hsa-miR-6883-5p, hsa-miR-6885-5p, hsa-miR-6887-5p, hsa-miR-6889-3p,
hsa-miR-6893-5p, hsa-miR-7-5p, hsa-miR-7106-5p, hsa-miR-7109-5p, hsa-miR-7111-5p, hsa-miR-7155-3p, hsa-miR-7515, hsa-miR-760, hsa-miR-765, hsa-miR-766-3p, hsa-miR-7703, hsa-miR-8054, hsa-miR-8060, hsa-miR-8061, hsa-miR-8067, hsa-miR-873-3p, hsa-miR-877-3p, hsa-miR-885-5p, hsa-miR-9-5p, hsa-miR-92a-3p, hsa-miR-92b-3p, hsa-miR-93-5p, hsa-miR-939-3p, hsa-miR-940, hsa-miR-98-5p
